microRNA set: UACUGUA
Species: Mus musculus
Database: miEAA, miRBase Seed family mature

microRNAs (1):
mmu-miR-6972-3p
